Organism: Homo sapiens
Source: ChEA3 tissue library, upper GI
Content: genes co-expressed with the factor in samples of this tissue

Co-expressed genes (300):
MACF1, UBR4, PCDHGA4, ARHGEF12, HIPK3, VPS13D, RP1-37M3.8, SYNE2, PPP1R12B, DST, MTRNR2L8, AHNAK, HUWE1, KMT2C, IFNK, BIRC6, IL6ST, NANOGP5, CTD-2540L5.9, SMG1P3, HECTD4, BLTP1, AP004289.2, GPR52, LRP1,
GJA1P1, SMG1, PCDHGB3, PLCG2, TAS2R19, LAMC1, USP9X, UTRN, HERC1, LPP, SPTBN1, ATP2B4, HTR2B, SLMAP, COL12A1, SYNE1, CTB-78O21.1, C7, SORBS1, VPS13C, HECTD1, ITGA1, TAS2R31, PRUNE2, CLIC4,
RNF213, LRIG1, MED13L, FAT3, RIMBP3C, USP34, MBNL1, ARRDC4, ARHGAP5, SACS, TAS2R3, DMD, DOCK11, SETD7, AC096921.2, SNRPGP18, AKAP13, A2M, CTB-133G6.1, TAS2R20, RP11-445J14.1, SVIL, FKBP5, AC019070.1, AC013264.1,
ZBED6, TLN1, FAT1, CSRP1, AFF4, RP11-521A24.1, SPTAN1, PLLP, ITGAV, HSPG2, AC121251.1, SHLD2P2, ZNF354B, PIK3C2G, AC006994.1, MTRNR2L6, GLUL, LTBP1, VPS8, RP11-311B14.1, TMEM14EP, ECPAS, TXNIP, CSDE1, VPS13A,
UBR5, CHCHD4P5, OSTCP8, HMGB3P9, RNF148, QRSL1P3, ITPR1, PPP1CB, ZNF460, SACK1A, SETX, TACC1, LAMB2, TAS2R15P, SMCHD1, HMCN1, FMN1, PDE5A, DENND4C, RALGAPA2, RNF169, ATP8A2P2, LNPEP, SYNPO2, RP11-677M14.6,
PTPRS, NOTCH2, PHACTR2P1, PHC3, RELL1, AC109631.1, MAPK6P3, BMP2KL, RP11-603K19.1, PGM5, ALMS1, WDFY3, RP11-797J4.1, DDX17, ITPR2, WDR74, ADAM19, RP5-916O11.3, PIGFP2, ATL3, TEAD1, MRTFB, TRIP12, GSN, IL5,
DDX6, FGD4, RP4-593M8.1, DUTP7, MAMDC2, TMTC1, C3, PPEF2, RAB11FIP1P1, PDS5A, RP11-430C7.2, ACACB, DYNC1H1, RANBP2, RP11-835E18.4, RP11-177N22.2, AC003989.4, H1-4, MTND5P14, KITLG, RNF133, CNN1, AC124914.3, NRP2, ARHGAP10,
RP11-351O1.4, ACER2, SLC2A3P2, COBLL1, MAOA, RP11-258C19.4, PCDHGA11, NIBAN1, AOC3, ZBTB16, CDC42BPA, CLTC, HELZ, PRMT1P1, PALLD, CRYBG3, TGFBR2, RP11-712B9.6, RP11-635N19.2, TIMP3, PCNX1, TNRC18P1, H4C4, GS1-165B14.2, AC097721.1,
DYSF, RP5-1049G16.4, AGKP1, ATL2, PRDX3P4, GOLGB1, SAMM50P1, FSBP, MTR, LIFR, EIF4B, KIF13B, KLF9, USP17L7, NDUFAF4P4, MYLK, ATM, RP11-484D2.3, OGT, RP11-537E18.1, FRYL, ZC3H11A, FGL2, RP11-474L11.5, AKT3,
RP11-674I16.1, RP11-631M6.3, YBX1P3, RP4-814D15.1, AK3P5, LYST, RP11-829H16.5, NBEAL1, ZNF106, FCF1P5, ARHGEF28, ATF7IP, FYCO1, RPS15AP16, TNS1, MTND4P14, ZNF33BP1, CTNNB1, SETD2, AC012513.4, TAS2R46, STON1, RP13-36G14.3, HIVEP2, RP11-1236K1.8,
TRANK1, LAMA2, FLNC, RP11-174F8.1, RP11-272L13.4, ATXN7, RGPD6, CAPN8, AC073850.6, PLIN4, STAB1, LRBA, ANTXR2, MESTP1, RP11-216N14.7, ABLIM1, PDK4, SLC4A4, B4GALNT2, CYBRD1, PBXIP1, MDN1, MED13, CEP350, CHMP4BP1,
FREM2, HMGN1P2, RP11-193I22.2, RP11-648L3.1, FER1L6, SCML2P2, RP11-767L7.1, MUC5AC, BRWD1, DOCK2, TXLNGY, RP11-192M23.1, CCKAR, SUMO2P8, ATP6V1G1P4, AC003080.4, SSXP10, PTTG1P1, KMT2D, TAS2R43, FLNA, FAM20A, RASSF3, PKD1, AC018442.1

Transcription factor: ASH1L (ASH1 like histone lysine methyltransferase)
